TMEM68 (Homo sapiens): relations recorded in curated interaction databases

TMEM68 interacts with ADGRG5 (IntAct/BioGRID) [PMID 28514442, 33961781]; C3AR1 (IntAct/BioGRID) [PMID 28514442, 33961781]; C3orf52 (BioGRID) [PMID 33961781]; CD53 (BioGRID) [PMID 33961781]; CD63 (BioGRID) [PMID 33961781]; CLEC2D (IntAct/BioGRID) [PMID 28514442]; CMTM5 (BioGRID) [PMID 33961781]; CUX1 (BioGRID) [PMID 33961781]; ELAVL1 (BioGRID) [PMID 19322201]; FUNDC2 (BioGRID) [PMID 33961781]; GCGR (BioGRID) [PMID 33961781]; GSTA1 (BioGRID) [PMID 33961781]; IFITM1 (BioGRID) [PMID 34709727]; IGHM (BioGRID) [PMID 33961781]; LYPD6 (IntAct/BioGRID) [PMID 26186194, 28514442, 33961781]; MTMR3 (BioGRID) [PMID 33961781]; MTMR4 (BioGRID) [PMID 33961781]; OR2M7 (BioGRID) [PMID 33961781]; OR6T1 (BioGRID) [PMID 33961781]; PACC1 (IntAct/BioGRID) [PMID 28514442, 33961781]; PTPRN (BioGRID) [PMID 33961781]; REEP5 (IntAct/BioGRID) [PMID 28514442, 33961781]; REEP6 (BioGRID) [PMID 33961781]; RETSAT (BioGRID) [PMID 33961781]; RTN3 (BioGRID) [PMID 33961781].
TMEM68 interacts with RTN4 (IntAct/BioGRID) [PMID 28514442, 33961781]; TCEAL2 (BioGRID) [PMID 33961781]; TMEM154 (BioGRID) [PMID 33961781]; TMEM169 (BioGRID) [PMID 33961781]; TMEM63B (BioGRID) [PMID 33961781]; TNFSF18 (BioGRID) [PMID 33961781]; TRIM67 (BioGRID) [PMID 36215168]; TSPAN15 (BioGRID) [PMID 33961781]; TSPAN8 (BioGRID) [PMID 33961781]; TTYH1 (BioGRID) [PMID 33961781]; ZNRF4 (IntAct/BioGRID) [PMID 28514442].